Disease: autosomal recessive pyridoxine-refractory sideroblastic anemia 3
Species: Homo sapiens
Database: Rat Genome Database disease ontology annotations
Description: A sideroblastic anemia that is characterized by homozygous or compound heterozygous mutation in the GLRX5 gene on chromosome 14q32.
Identifier: DOID:0080343
Synonyms: pyridoxine-refractory sideroblastic anemia 3; SIDBA3; sideroblastic anemia-3
Parent terms: is a autosomal recessive disease; is a sideroblastic anemia
Evidence codes: IAGP association of genotype and phenotype

Genes annotated directly (1):
- GLRX5 (glutaredoxin 5): IAGP from ClinVar; IAGP from OMIM; IAGP from ClinVar PMID:25741868
